internal mRNA (guanine-N7-)-methyltransferase activity
Xenopus tropicalis, Gene Ontology annotations

Catalysis of the reaction: a guanosine in mRNA + S-adenosyl-L-methionine = an N(7)-methylguanosine in mRNA + S-adenosyl-L-homocysteine.

Identifier: GO:0160090
Parent terms: is a mRNA methyltransferase activity
Aspect: molecular function
Evidence codes: IEA electronic annotation

Genes annotated directly (1):
- mettl1 (methyltransferase 1, tRNA methylguanosine): enables, IEA
